positive regulation of chemokine (C-C motif) ligand 20 production
Mus musculus, Gene Ontology annotations

Any process that activates or increases the frequency, rate or extent of chemokine (C-C motif) ligand 20 production.

Identifier: GO:1903886
Synonyms: positive regulation of C-C motif chemokine 20 production; positive regulation of CCL-20 production; positive regulation of CCL20 production; up regulation of C-C motif chemokine 20 production; up regulation of CCL-20 production; up regulation of CCL20 production
Parent terms: is a positive regulation of chemokine production; is a regulation of chemokine (C-C motif) ligand 20 production
Regulates: positively regulates chemokine (C-C motif) ligand 20 production
Aspect: biological process
Evidence codes: IMP mutant phenotype

Genes annotated directly (1):
- Trim32 (tripartite motif-containing 32): acts upstream of or within, IMP (occurs in keratinocyte) PMID:20054338
